# decreased size of the branchial arch skeleton

Organism: Xenopus laevis
Source: Xenbase phenotype annotations

An abnormal reduction in the size of the branchial arch skeleton.

Genes whose perturbation gives this phenotype (8):
- atp6v0c.L (ATPase, H+ transporting, lysosomal 16kDa, V0 subunit c L homeolog): mRNA injection PMID:21761475
- atp6v0c.S (ATPase, H+ transporting, lysosomal 16kDa, V0 subunit c S homeolog): mRNA injection PMID:21761475
- cdh1.L (cadherin 1, type 1 L homeolog): morpholino injection PMID:26879760
- cdh1.S (cadherin 1, type 1 S homeolog): morpholino injection PMID:26879760
- dse.L (dermatan sulfate epimerase L homeolog): morpholino injection PMID:27101845
- dse.S (dermatan sulfate epimerase S homeolog): morpholino injection PMID:27101845
- sf3b4.L (splicing factor 3b subunit 4 L homeolog): morpholino injection PMID:26874011
- sf3b4.S (splicing factor 3b subunit 4 S homeolog): morpholino injection PMID:26874011

Identifier: XPO:0103325
Synonyms: abnormally small branchial arch skeleton
